Organism: Mus musculus (genes given as human orthologs)
Source: Harmonizome dataset Allen Brain Atlas Adult Mouse Brain Tissue Gene Expression Profiles
Set type: tissue
Association: gene-tissue associations by differential expression of gene across tissues
Measurement: gene expression by in situ hybridization

High expression (888):
ZNF407, LIPT1, GATC, OR10C1, TRIM40, NECTIN1, S100G, SLITRK4, OR13J1, CHST9, ZBTB39, ETFBKMT, LIPH, LRRC66, FGF4, VCL, MAB21L3, GOLGA4, PCSK5, SHC4, OSR2, HNF1A, ERICH6, HES1, TAF12,
OR1Q1, PROM1, CNGA1, LIN54, ACOT4, OR10S1, TMEM52, UBN1, OR52B2, LRR1, INTS2, C1orf52, STEAP3, OR1L6, OXTR, RAPSN, YDJC, GADD45G, WNT7B, CDH16, VSTM2B, CIDEA, CYTIP, CCN3, OC90,
IL1RN, RAB3D, GAL3ST2, NDST4, HTR7, CD70, GPR141, CCDC122, CACNA2D1, IL1A, GRK4, MGME1, PLEK, C1orf162, GABRR1, CHST6, NR2E1, LYZL1, DLX4, PRIM1, PDGFC, OR10A2, RAB44, XKR4, FIGLA,
SIRPB1, FAM91A1, NINJ2, OSMR, NASP, ACOT9, GRIA3, TCHHL1, ACTL7A, C1QTNF4, KIF20A, OR4D6, IL20RB, FAM47A, MMP21, TRIM60, FPR2, OR1B1, TMEM181, SLC11A1, RASSF10, DNAJB9, ADAM33, MEIOC, UBQLN3,
WDR25, SULT2B1, MYO3A, TRAPPC3L, UBE2W, ZBTB33, CDK18, ZNF286A, COX15, ADAM20, REC114, CYP4F2, ACVR2B, FOSL2, TSHB, BPIFA2, PBK, PIERCE1, PRSS12, ATM, MKRN2OS, NGF, BTRC, ADAMTS7, INTS7,
DPP4, KRT6B, AP1M2, IL5, OR52L1, B3GAT1, SLC2A8, GPRC5A, ACOT1, NDST3, HOXA6, CCDC185, EEF1AKMT2, CHAC2, CHMP6, CACNA1S, EZH2, ZWILCH, OR6B1, GTPBP2, PTN, HAS2, ANGPTL4, MAP2K2, BCDIN3D,
SSUH2, SERPINA5, FCN1, GJB4, SLC67A2, TNNT2, PUM1, LRP5, SMIM20, MGAT4C, MAP3K10, TRIM6, SLC22A16, CFAP90, SEMA4B, BRINP2, IGFBP1, SPMIP9, FRY, RIMS4, PKP4, PLIN1, PTPRH, TMPRSS15, A3GALT2,
CCL5, METTL24, ABT1, OR8D4, OR2V2, PEMT, ALAS2, TCF15, ZBED5, MYOT, MED22, SLC12A1, LCN6, ACP7, MED13L, ERI1, CDC42SE1, MEI4, H3C15, NUP133, PRDM4, CABP2, SNX18, MMP7, BCL11A,
GATA1, GLTPD2, FAM229B, ARL13A, NPHP1, FBXO4, PRPSAP1, WDR47, KISS1, BLOC1S3, CLEC12B, FBXO48, NDC80, NXPE4, CNTLN, TNFSF4, FOXRED2, PRR15L, SIRT1, MAS1, KCNIP3, CES5A, ZIC3, NPHS1, AMBP,
ROBO2, TRIP6, FBLN2, SCHIP1, RNF133, CBL, TCEANC, B3GNT3, TGM6, NEIL1, PNLIPRP1, DDR2, OR56A4, SELENOV, UXT, TECRL, SENP1, AKAP14, PTP4A3, BRPF3, CCDC157, ABCC8, PNPLA1, NEK8, TMEM69,
SIX5, ISM1, RASL12, TENM4, NHLRC2, OPCML, EPPIN, HSPBAP1, LYG2, MS4A2, TMEM217, INTS10, ZNF595, MED9, SYT17, TREM1, LAS1L, OTX1, NPC1L1, SULT6B1, CDH10, MTFP1, CYP27B1, CLEC10A, CRMP1,
COQ8A, CACNA1D, LRATD1, DCX, SYNGAP1, ABCC12, ZNF469, GORAB, ZNF496, GZMA, SLC60A1, POLD3, EHF, CACNG8, CCND2, PRSS16, RBM22, NIPAL2, DMAC1, MCTP1, INHBA, PTP4A1, RASA2, KDM4C, CSF2RA,
PPFIBP1, HPSE, SLC6A19, IL36B, RORC, RNF183, MARS2, NDNF, NTRK2, CHD9, HIVEP3, CRLS1, CYCS, PIERCE2, SNX10, KRTAP15-1, STRA13, GNG4, LCN10, S100A8, RTN4, GLIPR2, GNGT1, BTG2, CCNYL1,
CNGB3, CASP9, OR7C1, DNTT, GP6, FAM120C, OTOA, PEX26, ME3, VPS50, ZP3, HNF4G, PGLYRP3, CCDC57, LARGE2, TMEM40, SLA, SNAPC5, PRP4K, CTTNBP2NL, ACTL6A, DEDD, SNW1, IGSF21, VAMP2,
SLFN12L, LBR, SAG, IMP4, BPIFB4, KCNB2, TIPE1, MRPL38, CASP16P, FIRRM, ADAM21, SLC7A7, PLPPR5, SLC22A14, SNAPC2, COL4A4, TUBD1, FLVCR1, FZD10, PBX3, DHRS9, H1-3, PDE6B, LAMA3, TADA2A,
RAB11A, ELP4, SCYL3, ABCA12, TAS2R31, SEC14L3, LRRC30, CERS3, SLC35F5, CENPO, CYB561D1, DGKZ, CXorf65, MTR, HNRNPR, OR7A17, TFPI2, LDLRAD4, NEUROG3, C11orf91, CDKN2A, GARIN5B, BCORL1, MBOAT1, ITGBL1,
METTL5, UQCRQ, ASB10, RNASEL, PI4K2B, DUSP2, DPY19L1, LARP7, PTGER2, AFG2A, BMP3, CCDC80, YES1, SEPHS1, SLAIN2, BACH2, MAP6D1, FAM3C, MALL, ADAM18, ENDOU, OTOS, LTBP1, PDSS2, BRK1,
CHSY1, PUS3, OR2T6, SLC17A5, BBS1, ANKEF1, STXBP3, SCGB1A1, ARRDC5, PIK3C2A, FGF16, TFAP2E, ABCG8, NAV1, HSF5, SOX4, CD40LG, SPATA22, MRGPRX1, PCDHA9, CHST1, TOMM40, C4orf36, NOTO, C9orf43,
DNAJC5G, RIPK1, TRIM45, PSAPL1, KRTCAP3, NFKBID, FOXA3, RHAG, SPIC, GPRIN1, SEMA3A, DMRT1, EMP1, PLAC8L1, TAS2R10, NUP155, GZMH, NLRP9, ADNP, ADGRB1, PPARA, ADCK1, CCK, HFM1, MYH3,
GAREM1, KCNK4, ARPC3, ZSCAN21, SPNS3, SLC9A9, AMPD1, MCL1, DOK7, LRRTM4, GALNT7, DEPDC1B, TBX2, TOP2B, DCLK1, CEP89, RFC2, NCAPG2, KCNA7, FRMD6, LIPG, IGSF1, RAB32, DMXL2, OR6K2,
SLC13A2, ATXN3, SYT5, SERPINI1, NLRP6, NCCRP1, RBM45, SH2D6, TAAR6, JPT1, GPR65, C11orf96, LMLN, TRDMT1, FAM163B, ARF5, TFF3, DCP1B, DMRTA1, USP12, PLEKHA2, MATCAP1, ZNF14, GPM6A, EGLN3,
STMN1, SNCA, PSMA8, AADACL4, DPEP2, FTMT, HEATR5B, GPR3, RPL7L1, AP4E1, EMID1, CSTF2T, GLOD5, CD3D, PDE6H, WNT5B, DDX3X, PNPLA5, CRTAC1, FABP4, OR56A3, C1orf146, NFIB, POLR1F, CSGALNACT1,
PRMT6, ALG10, PNP, CRX, PRDM1, CPB2, HARS2, DOCK8, SLC9B1, UBR3, YBX1, ARL14, CFAP299, C5orf46, SLC25A38, TMC2, CABIN1, CACNA1E, ASB12, PTPRS, KIF26A, EFNA4, METTL27, TXNDC17, IFITM5,
CHUK, VPS29, STK40, TPR, CXXC1, PPM1E, TMTC3, TBPL1, ARHGEF28, LIG4, SLC26A5, KANK3, SORCS2, LUC7L3, LY6G5C, KRT36, AURKC, SNTG2, GSTM1, GNA14, NAA25, GHDC, RAP2A, KIF2A, DSCAML1,
CDK13, CHRNA10, KCTD13, TSPAN31, IL5RA, RAB23, CLEC1A, DLGAP2, NMT1, CPVL, SLC16A8, KLRB1, GPR156, TP53I13, CAMK1, NME6, CHST14, GMPR, SPRED3, DCUN1D3, COG3, PLAU, BEND7, KLK9, CEACAM19,
MATN2, LGSN, SCGB3A2, CARNMT1, CORT, NUP188, CGRRF1, C1QTNF7, GK, FGFR4, ENTPD8, ARHGEF7, VWDE, TATDN3, BPIFB6, CEP57L1, CDH1, CENPE, NEMP2, TIGD5, EFCAB6, IL11RA, PTPN1, HERC4, DCLRE1A,
LEP, CDH17, CTSE, ANKRD33B, SLC16A12, SNUPN, PMS2, TNFSF8, SIGLEC1, GCNT1, RHOF, WASF1, ATP2B4, TNFRSF8, SRD5A2, SLC1A1, BCL2A1, ABR, UGT2B17, UMOD, CIMIP4, TMEM87A, ARSI, CCDC9B, CAP1,
STMND1, ZFR, OR4K5, RASA1, SP8, ZFP2, PTPN2, SLC45A2, TAFA2, NAB1, CNTROB, PIN1, OR1L8, CPSF4L, CALCRL, RFTN1, KLHL27, HNRNPAB, TERB2, ABI1, GBP3, PODNL1, ZEB2, INS, PRPF38A,
IPO5, LGR6, PIBF1, YAP1, OCIAD2, HERPUD2, DNM1, RAC2, KCNK6, TBX22, LRP2, MN1, TEDC1, HEXD, TRPA1, BRME1, OR4K1, CYTH4, KIRREL2, ATP23, SLC22A2, GLMN, RAP2B, NEUROG2, ARNT2,
NEK7, MAP4K1, ZNF800, LRIT1, OVCH2, GEMIN6, GNAI1, SLC35D2, CACTIN, PM20D2, IQCE, CMTM2, EXOC3L4, KIAA0040, GBGT1, THY1, SLC30A10, GRIA2, ITGB6, TNIK, DUSP6, RNF217, NBEAL2, GDF15, FBXO34,
IPO13, LY96, PCDHA5, CATSPERD, HK3, STX2, MS4A13, FHL2, MMP1, CRABP1, CHRNA2, COPZ1, SFRP4, CR2, PDE4DIP, WNT7A, INHBC, DECR2, NHP2, AZIN1, KLHL32, FJX1, RAB22A, GOLGA7B, FCHO1,
TAS1R2, SV2B, NIF3L1, STXBP2, PPP1R21, PALM3, LCN8, SMYD4, BUB1B, DCSTAMP, TBC1D14, EXOC7, CNR1, IFT52, BCL6, TRIM44, CIMIP5, C1QTNF3, SLCO4C1, SIRPA, SMARCAD1, TCP1, LPAR6, SLC12A4, C2orf81,
C20orf173, TADA3, SCFD2, TMEM94, PIWIL2, PTPRJ, BTAF1, HSPA4, PCDHA3, DPPA2, GEN1, ANKRD1, DDN, BMP2K, LYPLAL1, NMB, SASH3, HOMER2, TDRD5, FSCN3, LMNB1, SHROOM4, FIS1, ZBTB34, OCEL1,
INAVA, NEUROD4, RBM11, PPIL4, ALKBH4, ACYP1, PXMP4, INCA1, RAD17, ARL15, PRRT4, GSE1, BRAP, RHOH, TNFSF15, IRAG2, PPEF2, KCNG1, MESP1, ZNF558, SLC43A3, CYP3A7, CDH13, ENDOG, GKN1,
ZNF616, SHLD2, TEX35, CNIH2, KRT15, PTPN21, GDF2, ERICH1, VAMP5, KLHL14, GRB2, TEX44, C5orf34, BST1, ROGDI, OR10V1, ETF1, RHOT2, USP42, PRKCA, TNKS2, ZNF839, DNAL1, TMEM107, CTNND2,
ESR2, PIK3AP1, PLPP5, NLRP3, POLR2F, KRT5, GUCY1B1, GINS1, ABI2, AFF1, SCAP, TAFA4, CHMP7

Low expression (696):
CCDC68, UBE2L6, BMP15, DYNLT5, UCP3, PPARG, ATP4A, STAT1, CUBN, LAMB2, GPR87, TAF13, AXDND1, RETSAT, MYL2, TEAD1, FOXO4, ADPGK, NLRC3, PRKD1, EPCIP, NXN, TNS2, EFEMP2, SLC2A5,
ACTL9, ALDH1A1, MAFG, SLC4A2, CSTB, HSCB, MAB21L1, FAN1, SFXN4, POU2F1, LTBP3, ALKBH2, ECI2, LIPT2, SYT8, MRAP2, SCARF1, CLIC6, AMPD2, TMEM208, CAVIN1, SMG6, RECQL4, SPTA1, M6PR,
PNPLA2, RNF115, KCNMB1, HSPB8, NFKBIE, PRICKLE3, COL1A1, PYGM, LRRCC1, TIMM17B, MORN2, LAT, RBPMS2, GRK1, CLCN5, OTX2, SINHCAF, MSN, COMMD8, SPATC1, ANKRD55, AGMAT, FOXL1, SERPINI2, NXT2,
MLXIPL, MRPL47, CCND3, SMO, ESPNL, DRAM2, ELOVL1, ATMIN, H2AZ2, SAMD4A, HPN, PRODH2, PLAAT3, SCN9A, MEGF11, DCN, FAM149A, TMC7, ADAMTSL2, CREBRF, RHOD, PCDHB16, TKTL2, BDKRB2, LAMTOR2,
ORC3, IL6ST, IRX1, CITED1, OASL, ADGRG3, TRIM28, GBP4, WWTR1, MMP8, WFDC9, KAT2B, C19orf81, IMPG1, SPATA4, IFNG, NKRF, IL33, PROX2, FAM76B, TMEM43, OLIG3, LETMD1, PGPEP1L, HCRTR1,
ZC3H12C, ENTPD3, CFAP276, IL1R1, ZNF521, HOXC4, ELMOD3, ITK, GABPB2, EPHA8, AS3MT, DIP2C, ARHGEF40, ACTN2, CYP4F22, ZNF35, NCR1, CAPN13, PPARD, APCS, PALS1, GABRA6, ADPRHL1, MRPL22, TMPRSS11A,
PPOX, TNNI1, EVA1B, TXLNG, EBF1, VPS18, SLC26A2, RBMS3, S1PR3, CNTRL, SPINK5, TSC22D4, BLMH, EVPL, SMIM1, MDK, GSDMD, E2F2, ACKR4, DNAJC1, AP5S1, EIF1B, RABEP2, PRSS42P, C2CD2,
RORA, TAT, GSTO2, CDH3, ALDH18A1, TYRP1, ENPP6, RASAL3, UBE2D2, NKG7, DSG3, HNF1B, EDNRA, RCAN3, RHOJ, MPP4, GSTM4, FAM217A, MARCHF2, PDIA4, FBN2, IRX2, F2R, CCL28, SLC35G2,
GRAP, WRN, TNS1, STAP2, TNFSF14, ELOVL2, MAGEE2, TCIM, TMEM258, TRIM29, CA5A, FOXB1, NOTCH4, CA5B, PARP4, EPHB4, GOLT1A, AGPAT2, BTLA, DENND4B, WASHC4, CREB3L1, ZNF566, IL7R, ERCC6L,
EPHA1, CREBL2, DNAJC3, SLC1A6, CDYL, DMC1, ZBTB18, GNB1L, HTR4, AGTR2, GUCA2A, CPED1, RNF213, HDHD3, DRAM1, UNCX, FSHB, TRMT112, DENND2C, GCA, COL15A1, AIFM2, SPEM1, KANK2, KXD1,
SLC29A1, ERAL1, SMAD5, RAD1, NR1I3, ST6GALNAC1, BLOC1S1, SLC35A4, CCR2, NOP53, ETS1, ST8SIA4, DBP, CRYBB1, SLC5A9, TSLIG1, OFD1, CLCN6, IL12RB1, NIM1K, PCNX3, CDC25A, ZFX, HES7, HJV,
TRAF2, NEXN, IGFALS, SNX12, TSSK3, GPX1, ATG10, PHOX2B, ADAM32, DRC9, VSIG8, LRPPRC, FCGRT, CIAO1, COMMD5, C19orf18, PDLIM2, ECHS1, STARD9, WASHC3, EIF2B3, GJD4, EDN1, CTSC, PNPLA7,
COPRS, STEAP1, ENKD1, GPR75, GEMIN7, BTC, ATG2A, IL33R, FBXO40, MRM1, NID2, ADAD1, IQUB, ERCC5, CD209, EDEM3, PTPRCAP, ARRDC1, RNF170, TMEM126B, FCER2, POLM, NDST2, DPY19L2, OR4D5,
ACY1, HSPB7, GJD3, CCDC13, AMIGO3, ESRP2, GPR108, LYZL6, ZNF665, CYSLTR1, CIITA, TSPO2, SPINT4, TMED1, HIGD1C, GPATCH2, GPX6, HMX3, ASPG, NKIRAS2, LGALS4, GPLD1, SDSL, POMC, ZSWIM7,
GFRA4, YIF1B, LOX, SNX31, TAS2R4, STIL, NAT9, PGD, FAM89B, MAD2L1BP, STARD10, MBNL1, YARS1, GPAM, MITD1, BTD, CPT1A, NHS, OR51S1, ZNRF4, CDX2, PLIN5, GOSR1, PRR15, CYP4A22,
EPHB2, ABCA1, TTLL9, PYCR3, IL20RA, UNC45B, COPS9, FNTA, MRPS35, LTF, RABL2A, PLG, DGKK, NFKB1, SMG9, DNASE1L1, DPEP3, GALM, EI24, IFNK, ALDOC, HK2, ANKRD27, CHST3, PAXBP1,
LRRC69, CTRL, ELOVL5, CFAP45, MMGT1, ANKRD65, GLB1, LFNG, LUM, HCCS, CFAP57, TMEM154, XPO4, ID1, CCL19, NHLH2, ANKRD61, PTH1R, NRM, ERBB2, FZD9, MYOF, NT5C1B, NUPR2, ACER2,
FNTB, KIF9, CWC22, SPAG4, KICS2, SPIDR, VWA1, PRPS2, ABHD15, ZNHIT6, FOLR1, NSMAF, TRAF7, KCNMB3, ETFA, RGCC, RHBDD1, CGNL1, IL4R, RBMS1, KCTD5, VARS2, LY6D, RPUSD4, SLC16A6,
POU2AF1, GTF2H4, CBLN1, TTC21A, SLC7A10, TAGLN2, TONSL, ZNF519, CASQ1, SLC19A1, RBM47, SPEF2, C16orf90, HIGD1B, CTNNA1, TIMM8A, LRRC32, POLR1C, DHRS7C, ALX1, PHAF1, VSIG10L, ANKRD24, RIPPLY2, MTSS1,
TAB1, FBXW8, NFATC4, ADAM7, GREB1, FBLN1, CARD19, FLNB, GRIN2D, DSN1, HAPLN4, KIZ, NMRK2, CD38, SUN5, CABLES1, MID1IP1, SLC35H1, ZIK1, KHNYN, ETFRF1, RDM1, GNG13, SERPINH1, DIS3,
SDK1, CEP164, DCPH1, LKAAEAR1, G6PC3, F3, GSS, LAMA1, EML3, PCOLCE, TXLNA, CCT8, MCC, SPAST, A1BG, UBE2F, ADGRE5, SMIM12, IRAG1, GPHN, LMF1, RPA2, TMEM255B, OR51D1, RTP2,
ZDHHC20, GAS1, H1-6, LOC100130301, PARN, AIRE, SPAG6, KCNN4, CXCR6, BLOC1S5, GGCT, MED31, TMEM177, RBP1, TARM1, HMX1, MTRR, PGF, STYK1, KANK4, PRR32, P2RY2, LGALS2, RIDA, USP10,
CDC14B, GOLIM4, CD151, OARD1, ZNF142, LIM2, NEMP1, ARHGAP9, MPHOSPH6, AGA, PHPT1, AP5Z1, ALPL, NODAL, RAB43, GRSF1, CAV1, OLFM4, LDLR, DNAH9, PDK3, PIGM, SYAP1, UBE2I, USH1C,
TRAF3IP2, GPR18, ANGPTL7, CEACAM1, HELB, PCOLCE2, ZNF217, USPL1, EBF2, LOXL2, RNF19B, C6orf141, FGGY, FOXA2, MPPED2, LCAT, AEBP1, PEX7, BMP4, GCKR, ANKS6, LRTM1, PALM2AKAP2, METTL15, HES6,
GAB1, OR52H1, MAP3K20, STAT5A, KAZALD1, CFAP74, KIAA1614, HSPA4L, BPIFC, NPBWR1, ITIH2, TMPRSS11E, DUS4L, FGR, KPLCE, GRTP1, F8, EFNA5, PRELP, COL14A1, SLC6A18, SPON2, PILRA, YWHAZ, TTC28,
AQP5, SNCG, FMN1, ELF4, CCDC92, ANXA10, HEATR6, AKAP12, ZUP1, SCNN1G, CA9, RIPPLY3, HTR1B, DAP, METTL21C, TMEM263, ACKR3, NUP37, MAP3K6, GLB1L2, B3GNT7, RAD51D, TMBIM4, F13B, SGK2,
LHX1, WHRN, NXPE2, PYGB, CNMD, MCAT, SPINK8, STOML3, NPEPL1, CFAP100, MOB2, SZT2, ACSBG1, TEKT1, TEKT4, SNRNP25, WNT11, HYAL4, TLX1, C1S, HGD, DUOXA1, CSGALNACT2, APLNR, EARS2,
PPIP5K2, ZNF334, HLF, IFT46, EDA2R, ADCY7, ZKSCAN2, INO80C, JPT2, PMS1, MST1R, WDR73, HOXD9, OR13D1, IFNGR1, TESMIN, NR1D1, MMAA, TRAM1L1, ASTL, ENPP5

Gene set: layer 2 of AOD cortex
